Organism: Caenorhabditis elegans
Source: Gene Ontology annotations
Aspect: biological process
Evidence codes: IBA biological aspect of ancestor; IGI genetic interaction; IMP mutant phenotype

Genes annotated directly (4):
- hpr-9 (Cell cycle checkpoint control protein;Cell cycle checkpoint protein hpr-9): involved in, IBA
- polq-1 (DNA polymerase theta): involved in, IGI with lem-3 PMID:29463814
- brc-1 (Breast cancer type 1 susceptibility protein homolog;RING-type E3 ubiquitin transferase BRCA1): involved in, IMP PMID:29463814
- lem-3 (Ankyrin repeat and LEM domain-containing protein 1 homolog): involved in, IGI with polq-1 PMID:29463814; IGI with UniProtKB:P49917 PMID:29463814

Further genes annotated to more specific terms (1):
cpr-4

GO term: cellular response to ionizing radiation
Any process that results in a change in state or activity of a cell (in terms of movement, secretion, enzyme production, gene expression, etc.) as a result of a ionizing radiation stimulus. Ionizing radiation is radiation with sufficient energy to remove electrons from atoms and may arise from spontaneous decay of unstable isotopes, resulting in alpha and beta particles and gamma rays. Ionizing radiation also includes X-rays.
Identifier: GO:0071479
Synonyms: cellular response to ionising radiation; cellular response to ionizing radiation stimulus
Parent terms: is a response to ionizing radiation; is a cellular response to radiation
Child terms with annotated genes: cellular response to gamma radiation (1)
